Organism: Homo sapiens
Source: Harmonizome dataset GeneRIF Biological Term Annotations
Set type: biological term
Association: gene-biological term associations from literature-supported statements describing functions of genes
Measurement: association by literature curation

Genes (14):
AOC3, APC, IGF1, IGF1R, IGFBP3, NFKB1, NGF, PTCH1, SERPINF1, SP1, SPARC, TGFB2, THBS1, VEGFA

Set: epiretinal
